# phospholipid dephosphorylation

Organism: Drosophila melanogaster
Source: Gene Ontology annotations
Aspect: biological process
Evidence codes: IBA biological aspect of ancestor

The process of removing one or more phosphate groups from a phosphorylated lipid, any member of a group of substances soluble in lipid solvents but only sparingly soluble in aqueous solvents.

Genes annotated directly: involved in, IBA (9):
- CG11425 (uncharacterized protein)
- CG11426 (uncharacterized protein)
- CG11437 (uncharacterized protein)
- CG11438 (uncharacterized protein)
- CG12746 (uncharacterized protein)
- CG31717 (uncharacterized protein)
- laza (lazaro)
- wun (wunen)
- wun2 (wunen-2)

Further genes annotated to more specific terms (26):
CG17027, CG6707, CG17029, Pten, CG3632, CG14411, CG17026, Sac1, Mtmr6, 5PtaseI, Ocrl, CG9389, CG15743, INPP5E, Ipp, FIG4, CG6805, CG9784, sp3, CG9391, Synj, mtm, CG5026, CG17028, CG7789,
CG6051

Identifier: GO:0046839
Parent terms: is a dephosphorylation; is a lipid modification
Child terms with annotated genes: phosphatidylinositol dephosphorylation (26)
